# valsartan

Organism: Homo sapiens
Source: DSigDB
Evidence: text mining of abstracts

Genes named with it (33):
- VCAM1 (vascular cell adhesion molecule 1): PMID 20360647, 22474415, 22891149, 22891149, 22275532, 24263076
- ICAM1 (intercellular adhesion molecule 1): PMID 20360647, 20368504, 22474415, 20388500, 22275532
- GPX1 (glutathione peroxidase 1): PMID 21914371, 21833537, 22464480, 24620968, 24263076
- HSD17B4 (hydroxysteroid 17-beta dehydrogenase 4): PMID 20234783, 22410249, 20473735, 23134522, 22515416, 23932463
- PR@: PMID 21666094, 22410289, 23608658, 20673201, 24562476
- DIANPH: PMID 21166600, 20534063, 22140134, 23725518, 23833943, 21914953
- ALB (albumin): PMID 21841500, 19809363, 22302190, 24410484, 21166600, 21993491
- HBB (hemoglobin subunit beta): PMID 22027785, 24176451, 24241089, 21700754, 24263076
- SERPINB2 (serpin family B member 2): PMID 22451451, 22451451, 21051829, 20493430, 24195695
- EDN1 (endothelin 1): PMID 24490577, 25020653, 25020653, 24914635, 22377232, 20306886
- ACKR5 (atypical chemokine receptor 5): PMID 21415842, 21415842, 21914953, 21914953, 22474415, 22546234
- IL6 (interleukin 6): PMID 22158433, 20537748, 20537748, 23195328, 23195328, 22045314
- DECR1 (2,4-dienoyl-CoA reductase 1): PMID 22097731, 22886959, 20436217, 23352204, 23665494, 20833959
- BBS9 (Bardet-Biedl syndrome 9): PMID 20646890, 21264123, 20643586, 20629391, 22472448, 24523743
- ACE (angiotensin I converting enzyme): PMID 21111986, 23787721, 22108275, 23414835, 23107894, 24600279
- TNF (tumor necrosis factor): PMID 20537748, 22045314, 22546234, 19769609, 19769609, 23499691
- VEGFA (vascular endothelial growth factor A): PMID 22140134, 22805546, 21129996, 22275532, 21619382, 20431528
- INS (insulin): PMID 21844821, 21185798, 22399858, 22747613, 22703472, 21330640
- SHBG (sex hormone binding globulin): PMID 21841500, 23511339, 22025233, 22410249, 21386706, 21077346
- MAPK3 (mitogen-activated protein kinase 3): PMID 22282241, 24608673, 23922949, 24699426, 24445059, 24445059
- CBL (Cbl proto-oncogene): PMID 22884153, 22392065, 20388500, 21986624, 22045314, 24599011
- AGT (angiotensinogen): PMID 21933833, 21510929, 20329655, 21418803, 23426512, 22448661
- BEST1 (bestrophin 1): PMID 24692284, 21728914, 22429340, 19908072, 20141381, 22174580
- CYBB (cytochrome b-245 beta chain): PMID 22474415, 21479266, 20136508, 20431528, 23352204, 24195695
- PNPLA3 (patatin like domain 3, 1-acylglycerol-3-phosphate O-acyltransferase): PMID 20534063, 21365528, 21432858, 20233535, 21691037, 22451451
- AURKB (aurora kinase B): PMID 20236700, 22932717, 24692284, 20368504, 19934029, 23872864
- AGTR2 (angiotensin II receptor type 2): PMID 23414835, 20432929, 24548645, 22392065, 20436217, 24420538
- GJA1 (gap junction protein alpha 1): PMID 22128836, 23922949, 23922949, 21665454, 21665454
- CYP2C8 (cytochrome P450 family 2 subfamily C member 8): PMID 23118328, 23118328, 22149319, 21833537, 21833537, 22339447
- KNG1 (kininogen 1): PMID 20504911, 21324549, 21056585, 21619382, 21297495, 24215514
- AGTR1 (angiotensin II receptor type 1): PMID 20504911, 19882719, 22596229, 23707993, 20681280, 21987107
- MMP9 (matrix metallopeptidase 9): PMID 24768766, 20378999, 23163150, 20638255, 21051829, 21051829
- IGLL2P (immunoglobulin lambda like polypeptide 2, pseudogene): PMID 24034661, 23291728, 20862442, 24622243, 23856430
